# schizophrenia 4

Organism: Rattus norvegicus
Source: Rat Genome Database disease ontology annotations
Evidence codes: ISO sequence orthology

A schizophrenia that has material basis in an autosomal dominant mutation of the PRODH gene on chromosome 22q11.21.

Genes annotated directly (1):
- Prodh1 (proline dehydrogenase 1): ISO from ClinVar PMID:12217952 | susceptibility, ISO from OMIM

Identifier: DOID:0070080
Synonyms: SCHIZOPHRENIA SUSCEPTIBILITY LOCUS, CHROMOSOME 22q11-RELATED; SCZD4
Parent terms: is a autosomal dominant disease; is a schizophrenia
